Organism: Homo sapiens
Source: ChEA3 tissue library, hematopoietic
Content: genes co-expressed with the factor in samples of this tissue

Co-expressed genes (300):
RP11-344A7.1, AC087163.3, RP11-561C5.1, OR11H4, AC093899.3, BAGE5, IL6RP1, RP11-503I22.2, ZNF317, EML3, RP11-662I13.1, REC114, GPATCH3, AC138028.1, ARHGAP19, RP11-237P21.1, PRTN3, USP4, ZNF625-ZNF20, FOXR2, TOM1, SEMA4B, BAHD1, PIGZ, LRPAP1,
CYCSP10, FGFR1, RPL12P46, A3GALT2, RPL23AP25, CDCA2, AC016629.7, PDCL3P7, MTND2P32, KRT20, ATR, NPAP1P4, RP11-235E17.5, DGCR6L, KLHL36, BRD3, RUSC2, AC009120.3, HNRNPCL4, PAFAH1B3, RP11-688H10.1, SERINC3, H3P4, MRPL35P4, CTAGE13P,
CLDN14, GAPDHP38, MTCYBP15, NDUFB4P5, CCDC125, ENOSF1, CYCSP22, GPI, RP11-56B16.2, YWHAB, BANP, ZNRF2P2, NECTIN1, AZIN1, VPS26B, VBP1, FAM193A, MAD2L1BP, NRIP3, TBC1D22A, ASCL5, ZNF318, MYBL2, CYCSP20, SMC4,
GABPB2, AC108868.3, SLC25A6P4, OR2AH1P, MTND2P18, SDR39U1, GAPDHP62, TM7SF3, ECHS1, SEPTIN7P5, OTOP3, RNASE10, HROB, UCHL3, OR8A1, ZBED5, RP11-651P23.2, BNIP3P20, SAMD10, ZNF593, BNIP3P1, SCAND1, PRR14, RP11-476B13.2, NAIF1,
GTF2IP4, AC007919.19, ARRDC1, CYCSP26, APOM, GCH1, RER1, CTSA, PTPMT1, SRPK1, TOMM22P5, USP9YP3, CENPBD2P, GSTA3, SSX7, OR6C7P, CTD-2192J16.22, CTD-2410N18.1, KRT25, RPL7P18, SLCO4A1, PSMC1P8, EIF1AD, MTCO1P11, COG6,
SULT1A3, NFRKB, AC068522.4, WFDC9, PCSK1N, ADGRF5P1, PAM16, PIBF1, MBTPS2, TRGJP1, CATIP, UBA52P7, SUDS3, RP11-137J7.3, ZNF830, GAB2, RP11-22B23.2, EEF1E1, CTD-2315A10.1, TMEM50A, RP3-382I10.3, RP11-537I16.2, RP11-489M13.2, TMUB2, RP11-5A11.1,
RP11-727A23.1, CWF19L2, ARHGAP42P4, KATNA1, ANKRD46, CTD-2526A2.6, MOXD2P, GGCX, RAD17, RPL23AP21, HMGN2P23, ANKRD28, TIMM9P2, RP3-388N15.2, RPL23AP66, LMF1, MID2, RP11-551L14.7, RPS12P18, CYP4F30P, PHETA1, RP11-802O23.4, PPP2R3C, SART3, KRT73,
PTPN12, SLMAP, FZD10, IVNS1ABP, GS1-531I17.2, SSX5, TCEA2, RPL23AP22, NXNL1, RPL23AP24, DHPS, AC000362.1, SMARCA4, TRAPPC4, RP11-514P8.6, CLDN19, CSF3R, CNOT1, CCNH, SLC25A5P7, AC114783.1, RP11-345J4.6, EBLN2, RAB11FIP3, UGT1A10,
REDIC1, ME3, PIWIL3, RP13-324D24.1, HNRNPCP3, SYNGR1, HMGN2P13, NUCLEOLINP1, POLR2J, OR4K7P, AC091654.7, ANKRD17, RP11-463D19.2, SLC7A6OS, CHTF18, TRAPPC5, NPIPA7, CYCSP35, RPS26P54, LRRC8E, RFT1, C11orf21, DPM3, DUSP11, FAM90A27P,
RPLP2P1, CATSPERG, C20orf96, ELOBP2, CDH2, ZNF692, CCDC167, KIF20A, CAPZA1, MRPL22, RP11-644F5.15, PMS2P1, COMMD7, TPM3P4, RAC1P5, GNGT1, ARAF, RPS4XP15, SLC12A1, ANPEP, TBCCD1, NAA38, PLK3, ANKMY1, WFDC11,
MTMR9, OR1A1, GMNN, SPRR2B, ZNF317P1, RP11-377D9.1, GOLGA6L2, ATP1B3, HMGB3P27, SLC25A29, TRAK1, DCTN1, ABCC13, RPA3, PRPF8, PRMT5, PGBD5, CTA-313A17.3, RP11-547M24.1, ZFP91-CNTF, PHPT1, RFX7, TMEM256, RP5-928E24.4, SELL,
ELANE, SF3B5, GGT3P, TTLL5, ITGAE, KRT19P3, HNRNPC, KRT77, LEMD1, RP11-545E8.1, CASP10, LRRC70, CARS1P1, RSU1P2, OR6U2P, NDUFS7, MTAPP1, RP11-486M3.3, SHROOM1, LSM6, SUPT16H, AC007347.1, NCK1, TMEM217, RP11-404P21.9

Transcription factor: BSX (brain specific homeobox)
